Organism: Homo sapiens
Source: Harmonizome dataset GO Biological Process Annotations 2025
Set type: biological process
Association: gene-biological process associations from curated gene annotations
Measurement: association by literature curation

Genes (10):
SLC18A1 SLC18A2 SLC18A3 SLC18B1 SLC22A1 SLC22A2 SLC22A3 SLC29A3 SLC29A4 SLC6A4

Gene set: serotonin transport
The directed movement of serotonin into, out of or within a cell, or between cells, by means of some agent such as a transporter or pore. Serotonin (5-hydroxytryptamine) is a monoamine neurotransmitter occurring in the peripheral and central nervous systems. (Gene Ontology, GO_0006837)
Link: http://amigo.geneontology.org/amigo/term/GO:0006837
